# Didecyldimethylammonium

Organism: Homo sapiens
Source: DSigDB
Evidence: PubChem bioassay activity

Targets (1):
- USP1 (ubiquitin specific peptidase 1): Potency 31.6228 uM
